microRNA family: miR-425-5p (seed AUGACAC)
Species: Homo sapiens
Database: TargetScanHuman 8.0
Description: Members: hsa-miR-425-5p AAUGACACGAUCACUCCCGUUGA
Method: default predictions from seed matches in 3' UTRs; a lower score predicts stronger repression

Cumulative weighted context++ score -0.4 or lower (11):
- B3GALT5 (beta-1,3-galactosyltransferase 5)
- CUL4B (cullin 4B)
- FAM133B (family with sequence similarity 133 member B)
- FOXJ3 (forkhead box J3)
- KLF3 (KLF transcription factor 3)
- MEIS1 (Meis homeobox 1)
- POMT2 (protein O-mannosyltransferase 2)
- RHNO1 (RAD9-HUS1-RAD1 interacting nuclear orphan 1)
- RNF11 (ring finger protein 11)
- RP11-758M4.1
- SCAMP1 (secretory carrier membrane protein 1)

Score from -0.4 to -0.2 (73):
ACTR3 AMPH AP3M1 ATP5MC3 BCL2L2-PABPN1 BCOR CAB39L CADM4 CCDC73 CDC5L CFL2 CLVS2 CPEB1 CREBZF CTSS DENND6A DHX40 DNAJB6 DNAJC27 DYNC1I2 FGF9 FOXD3 FSCN1 FST GOLGA4
GPATCH2L HSPB8 HSPH1 LCOR MAP2K6 MAP3K5 MAPK6 N4BP2L1 NUFIP2 PABPN1 PCMT1 PDCD10 PLN PPM1F PPP2CB PRDM8 PTEN PTPRN2 RCOR1 RMP64 RNF14 RNF145 RSF1 SERP1 SH3RF1
SIAH2 SLC6A1 SMAD5 SNAP25 SPATS2L SRSF11 SSX2IP STEEP1 STMN1 THRB TIMM10 TMED8 TNC TNFSF13B UBQLN1 UXS1 VEZF1 WRNIP1 WTAP ZNF148 ZNF24 ZNF423 ZNF449

Score weaker than -0.2, or not scored (202):
RPP14, KAT6B, SENP1, POU2F2, USP22, AGFG2, TET2, MINDY2, BMP8A, TMEM237, PSMD12, XPO4, RNF222, TANC2, NOS1AP, TXNL1, HOXD9, RALGAPA2, ARL3, PAK3, HDLBP, B3GAT2, CBX6, C3orf70, ADCYAP1,
HOXC5, NRARP, PDE3B, QTMAN, FLJ00104, LRG1, CPEB2, ANO8, DPYSL2, GNS, RAB3C, ZNF831, ARHGAP36, CDK8, STK39, TMEM127, PHF21A, AQR, NETO1, DDX18, SERPINE1, NEXMIF, ZBTB43, EFNB2, SNX12,
ZC3H6, DCUN1D1, NEK10, SDK2, LPP, USP1, RNF150, DGKI, TM9SF3, TGFBR2, DUSP19, BNC2, SLC8A1, RGS17, CSNK1G1, NT5C1B-RDH14, SPRY3, PAK2, ARL5B, RBM48, ATP8A2, ARIH1, FBN1, TMEM260, SLC7A6,
NT5C1B, HECTD1, WDR41, RUNX1T1, OBI1, HNRNPUL2, STRIP2, INTS8, ANK3, GABRB3, BFAR, PITPNC1, ST6GALNAC5, SYNPO, ADK, AFF4, TGFB1, CREB1, DEK, ESS2, DUSP16, CTNND1, PEX13, MATR3, RAB2B,
RYR2, ANKHD1, BCLAF1, HNRNPA3, PPP4R3A, MSL2, SYNCRIP, AGFG1, ATP5PB, HIC2, BPNT2, ELAVL4, EPN2, UBQLN2, SAMD4A, XYLT1, FOXD1, NOP9, GIT1, AIFM1, MAML1, SLC16A3, FGF10, LHX9, KMT5B,
SLIT3, DYRK1A, IL1RAPL1, RGMB, ATP1B3, PGPEP1, FAM135B, ZFHX4, CDON, LIN7C, TOMM22, UBE2N, CAB39, KIF21B, GJA3, PHF12, LARP4B, ACAN, PGK1, MIDEAS, CLCN4, KPNA6, HNRNPD, GLIS3, S1PR1,
LIF, CELF2, LOXL2, MLLT3, HIPK3, RBM7, GRIN2A, IFFO2, FZD4, YPEL2, ATP1B1, MEGF9, BLOC1S1, ZSCAN29, SRSF1, KCNJ15, ZBTB34, RP11-834C11.12, FBXL17, CBL, CALM1, ZNF695, MTCL2, AHSA2P, ARFGEF3,
RLIM, NUP62CL, ALG9, PPP3CA, MR1, TENT4B, EPC1, NCAM1, ZFHX3, TAOK1, GRM1, SLC25A16, WWC3, DGKG, ARMCX3, KCNC3, IGF1, LRRC40, DIP2C, SMARCA5, PHIP, MEF2C, SMAD2, ITPKB, RANBP3,
PTCH1, ERP44
